Disease: fibromyalgia
Species: Caenorhabditis elegans
Database: Alliance of Genome Resources disease annotations
Description: A syndrome that is is characterized by chronic widespread musculoskeletal pain, fatigue, sleep disturbances, cognitive dysfunction and depression.
Identifier: DOID:631
Synonyms: Diffuse Myofascial Pain Syndrome; fibromyalgia-fibromyositis syndrome; Fibromyalgias; Fibrositis; Muscular Rheumatism; Primary Fibromyalgia
Parent terms: is a muscular disease; is a rheumatic disease; is a syndrome; is a myositis
Child terms with annotated genes: panniculitis (4)
Evidence codes: IEA electronic annotation

Associated genes (3):
- ctl-1 (Catalase-2): marker via orthology, IEA based on CAT (Hsa)
- ctl-2 (Peroxisomal catalase 1): marker via orthology, IEA based on CAT (Hsa)
- ctl-3 (Catalase): marker via orthology, IEA based on CAT (Hsa)

Further genes annotated to more specific terms (4):
daf-12 gst-10 gst-23 nhr-48
